normal mannosyltransferase activity
Schizosaccharomyces pombe, PomBase single-locus phenotype annotations

A molecular function phenotype in which the observed rate of a mannosyltransferase activity is normal (i.e. indistinguishable from wild type).

Identifier: FYPO:0007490
Parent terms: is a normal catalytic activity

Genes whose perturbation gives this phenotype (1):
- gpp74 (VPS74p family protein): gpp74delta (deletion, Other) PMID:32918581
